microRNA set: GO0030855 epithelial cell differentiation
Species: Mus musculus
Database: miEAA, miRWalk GO mature

microRNAs (21):
mmu-miR-124-3p mmu-miR-141-3p mmu-miR-150-5p mmu-miR-15a-5p mmu-miR-16-5p mmu-miR-181a-5p mmu-miR-182-5p mmu-miR-190a-5p mmu-miR-200a-3p mmu-miR-203-3p mmu-miR-206-3p mmu-miR-20b-5p mmu-miR-223-3p mmu-miR-24-3p mmu-miR-27a-3p mmu-miR-297a-5p mmu-miR-31-5p mmu-miR-340-5p mmu-miR-758-3p mmu-miR-92a-3p mmu-miR-93-5p
